Organism: Canis lupus familiaris
Source: Gene Ontology annotations
Aspect: biological process
Evidence codes: IBA biological aspect of ancestor; IEA electronic annotation

Genes annotated directly (1):
- SYNE1 (spectrin repeat containing nuclear envelope protein 1): involved in, IBA

Genes annotated directly: involved in, IBA; IEA (4):
- INTS13 (integrator complex subunit 13)
- NDEL1 (nudE neurodevelopment protein 1 like 1)
- NIN (ninein)
- SYNE2 (spectrin repeat containing nuclear envelope protein 2)

Genes annotated directly: involved in, IEA (6):
SUN2 KIF5B DLGAP5 A0A8I3P4P5 SUN1 NDE1

Further genes annotated to more specific terms (11):
AKAP9, CEP83, DLG1, EZR, LOC119868017, MISP, PARD3, PARD3B, PKHD1, SPOUT1, TBCCD1

GO term: centrosome localization
Any process in which a centrosome is transported to, and/or maintained in, a specific location within the cell.
Identifier: GO:0051642
Synonyms: centrosome localisation; establishment and maintenance of centrosome localization
Parent terms: is a microtubule organizing center localization
Child terms with annotated genes: establishment of centrosome localization (7); maintenance of centrosome location (4)
